Organism: Homo sapiens
Source: Rat Genome Database disease ontology annotations
Evidence codes: IAGP association of genotype and phenotype

Genes annotated directly (1):
- BRAT1 (BRCA1 associated ATM activator 1): IAGP from ClinVar; IAGP from OMIM; IAGP from ClinVar PMID:16199547; 8 more

Disease: Rigidity and Multifocal Seizure Syndrome, Lethal Neonatal
Identifier: DOID:9003268
Synonyms: LETHAL NEURODEVELOPMENTAL DISORDER; NEONATAL-ONSET ENCEPHALOPATHY WITH RIGIDITY AND SEIZURES; RMFSL
Parent terms: is a visual epilepsy
